PPBP
Homo sapiens, Harmonizome dataset Pathway Commons Protein-Protein Interactions

pro-platelet basic protein (chemokine (C-X-C motif) ligand 7). The protein encoded by this gene is a platelet-derived growth factor that belongs to the CXC chemokine family. This growth factor is a potent chemoattractant and activator of neutrophils. It has been shown to stimulate various cellular processes including DNA synthesis, mitosis, glycolysis, intracellular cAMP accumulation, prostaglandin E2 secretion, and synthesis of hyaluronic acid and sulfated glycosaminoglycan. It also stimulates the formation and secretion of plasminogen activator by synovial cells. The protein also is an antimicrobial protein with bactericidal and antifungal activity. [provided by RefSeq, Nov 2014] (NCBI Entrez Gene Database, 5473)

Link: http://www.ncbi.nlm.nih.gov/gene/5473
Set type: interacting protein
Association: protein-protein associations from low-throughput or high-throughput protein-protein interaction data
Measurement: association by data aggregation

Genes (149):
- ADRA1B (adrenoceptor alpha 1B)
- AGA (aspartylglucosaminidase)
- AHSG (alpha 2-HS glycoprotein)
- ALB (albumin)
- AMPD3 (adenosine monophosphate deaminase 3)
- AP1M1 (adaptor related protein complex 1 subunit mu 1)
- AP4E1 (adaptor related protein complex 4 subunit epsilon 1)
- APOA1 (apolipoprotein A1)
- APOA2 (apolipoprotein A2)
- APOA4 (apolipoprotein A4)
- APOC1 (apolipoprotein C1)
- APOC2 (apolipoprotein C2)
- APOC3 (apolipoprotein C3)
- APOE (apolipoprotein E)
- ATM (ATM serine/threonine kinase)
- C4A (complement C4A (Chido/Rodgers blood group))
- CABLES1 (Cdk5 and Abl enzyme substrate 1)
- CACNA1I (calcium voltage-gated channel subunit alpha1 I)
- CAMTA1 (calmodulin binding transcription activator 1)
- CDC45 (cell division cycle 45)
- CDCP1 (CUB domain containing protein 1)
- CELF1 (CUGBP Elav-like family member 1)
- CEP44 (centrosomal protein 44)
- CFB (complement factor B)
- CFD (complement factor D)
- CFH (complement factor H)
- CHKB (choline kinase beta)
- CLCA2 (chloride channel accessory 2)
- CMTM6 (CKLF like MARVEL transmembrane domain containing 6)
- CNOT1 (CCR4-NOT transcription complex subunit 1)
- COPG1 (coat protein complex I subunit gamma 1)
- COPS7A (COP9 signalosome subunit 7A)
- COX17 (cytochrome c oxidase copper chaperone COX17)
- CRB1 (crumbs cell polarity complex component 1)
- CROT (carnitine O-octanoyltransferase)
- CSNK2A1 (casein kinase 2 alpha 1)
- CST3 (cystatin C)
- CTSG (cathepsin G)
- CXCR1 (C-X-C motif chemokine receptor 1)
- CXCR2 (C-X-C motif chemokine receptor 2)
- DCD (dermcidin)
- DDB1 (damage specific DNA binding protein 1)
- DERL1 (derlin 1)
- DGKG (diacylglycerol kinase gamma)
- DICER1 (dicer 1, ribonuclease III)
- DMD (dystrophin)
- DMWD (DM1 locus, WD repeat containing)
- EFNA1 (ephrin A1)
- ETF1 (eukaryotic translation termination factor 1)
- EXOC6 (exocyst complex component 6)
- F2 (coagulation factor II, thrombin)
- F7 (coagulation factor VII)
- FGA (fibrinogen alpha chain)
- FN1 (fibronectin 1)
- GABBR1 (gamma-aminobutyric acid type B receptor subunit 1)
- GARIN5B (golgi associated RAB2 interactor family member 5B)
- GCN1 (GCN1 activator of EIF2AK4)
- GFAP (glial fibrillary acidic protein)
- GJC2 (gap junction protein gamma 2)
- GRAP2 (GRB2 related adaptor protein 2)
- GSN (gelsolin)
- HBA2 (hemoglobin subunit alpha 2)
- HP (haptoglobin)
- HPX (hemopexin)
- IGDCC4 (immunoglobulin superfamily DCC subclass member 4)
- IGHG1 (immunoglobulin heavy constant gamma 1 (G1m marker))
- IGKC (immunoglobulin kappa constant)
- ITGA2 (integrin subunit alpha 2)
- ITGB5 (integrin subunit beta 5)
- ITIH1 (inter-alpha-trypsin inhibitor heavy chain 1)
- JARID2 (jumonji and AT-rich interaction domain containing 2)
- KCNMA1 (potassium calcium-activated channel subfamily M alpha 1)
- KIAA0232 (KIAA0232)
- KLK3 (kallikrein related peptidase 3)
- KRT1 (keratin 1)
- KRT10 (keratin 10)
- KRT13 (keratin 13)
- KRT14 (keratin 14)
- KRT16 (keratin 16)
- KRT5 (keratin 5)
- KRT6A (keratin 6A)
- KRT6B (keratin 6B)
- KRT9 (keratin 9)
- LAT (linker for activation of T cells)
- LDB3 (LIM domain binding 3)
- MAPK6 (mitogen-activated protein kinase 6)
- MIA2 (MIA SH3 domain ER export factor 2)
- MOB3B (MOB kinase activator 3B)
- MYL4 (myosin light chain 4)
- MYLK3 (myosin light chain kinase 3)
- NCOA3 (nuclear receptor coactivator 3)
- NDUFB11 (NADH:ubiquinone oxidoreductase subunit B11)
- NLRC4 (NLR family CARD domain containing 4)
- NPHS1 (NPHS1 adhesion molecule, nephrin)
- NR4A1 (nuclear receptor subfamily 4 group A member 1)
- OBSL1 (obscurin like cytoskeletal adaptor 1)
- OR2T6 (olfactory receptor family 2 subfamily T member 6)
- OR3A2 (olfactory receptor family 3 subfamily A member 2)
- OR8D2 (olfactory receptor family 8 subfamily D member 2)
- PALB2 (partner and localizer of BRCA2)
- PCDH1 (protocadherin 1)
- PCED1B (PC-esterase domain containing 1B)
- PDE4B (phosphodiesterase 4B)
- PDZRN4 (PDZ domain containing ring finger 4)
- PEG3 (paternally expressed 3)
- PF4V1 (platelet factor 4 variant 1)
- PHC3 (polyhomeotic homolog 3)
- PLA2G4F (phospholipase A2 group IVF)
- PLAG1 (PLAG1 zinc finger)
- PLEKHJ1 (pleckstrin homology domain containing J1)
- PMAIP1 (phorbol-12-myristate-13-acetate-induced protein 1)
- PRSS3 (serine protease 3)
- PRSS3P2 (PRSS3 pseudogene 2)
- QRSL1 (glutaminyl-tRNA amidotransferase subunit QRSL1)
- QTRT2 (queuine tRNA-ribosyltransferase accessory subunit 2)
- RAB10 (RAB10, member RAS oncogene family)
- RANBP2 (RAN binding protein 2)
- RANBP3 (RAN binding protein 3)
- RESF1 (retroelement silencing factor 1)
- RLF (RLF zinc finger)
- RPS27 (ribosomal protein S27)
- RYR2 (ryanodine receptor 2)
- SACS (sacsin molecular chaperone)
- SCAF1 (SR-related CTD associated factor 1)
- SCFD1 (sec1 family domain containing 1)
- SCN5A (sodium voltage-gated channel alpha subunit 5)
- SERPING1 (serpin family G member 1)
- SETX (senataxin)
- SGO2 (shugoshin 2)
- SH3BP5 (SH3 domain binding protein 5)
- SLA2 (Src like adaptor 2)
- SLC1A5 (solute carrier family 1 member 5)
- SLC25A13 (solute carrier family 25 member 13)
- SLC9A8 (solute carrier family 9 member A8)
- SORBS3 (sorbin and SH3 domain containing 3)
- SPAST (spastin)
- SPATA31A7 (SPATA31 subfamily A member 7)
- ST13 (ST13 Hsp70 interacting protein)
- STRN4 (striatin 4)
- THRAP3 (thyroid hormone receptor associated protein 3)
- TIAM1 (TIAM Rac1 associated GEF 1)
- TLN2 (talin 2)
- TRAPPC11 (trafficking protein particle complex subunit 11)
- TSC22D1 (TSC22 domain family member 1)
- TTN (titin)
- TTPAL (alpha tocopherol transfer protein like)
- TTR (transthyretin)
- ZNF232 (zinc finger protein 232)
- ZNF292 (zinc finger protein 292)
